Transcription factor: SIX1 (SIX homeobox 1)
Species: Homo sapiens
Database: TransmiR v3, literature

Repressed microRNAs (3):
- hsa-mir-200a: PMID 22286765
- hsa-mir-200c: PMID 22286765
- hsa-mir-200b: PMID 22286765
